Organism: Canis lupus familiaris
Source: Gene Ontology annotations
Aspect: biological process
Evidence codes: IBA biological aspect of ancestor; IEA electronic annotation

Genes annotated directly (5):
- BID (BH3 interacting domain death agonist): involved in, IEA
- BIK (BCL2 interacting killer): involved in, IEA
- A0A8I3QT53: involved in, IBA; IEA
- HSPD1 (heat shock protein family D (Hsp60) member 1): involved in, IBA
- AIFM2 (AIF family member 2): involved in, IBA; IEA

Further genes annotated to more specific terms (35):
- PMAIP1 (phorbol-12-myristate-13-acetate-induced protein 1)
- BCL2 (BCL2 apoptosis regulator)
- A0A8I3MAL8
- BCL2L2 (BCL2 like 2)
- LOC119868890 (dynamin-1-like protein)
- A0A8I3PVH6
- BCL2L1 (BCL2 like 1)
- BNIP3 (BCL2 interacting protein 3)
- IFI6 (interferon alpha inducible protein 6)
- FIS1 (fission, mitochondrial 1)
- PTPMT1 (protein tyrosine phosphatase mitochondrial 1)
- A0A8I3MHY8
- CCAR2 (cell cycle and apoptosis regulator 2)
- NAIF1 (nuclear apoptosis inducing factor 1)
- A0A8I3P6Z7
- STPG1 (sperm tail PG-rich repeat containing 1)
- BBC3 (BCL2 binding component 3)
- BNIP3L (BCL2 interacting protein 3 like)
- ERBB4 (erb-b2 receptor tyrosine kinase 4)
- MCL1 (MCL1 apoptosis regulator, BCL2 family member)
- BAX (BCL2 associated X, apoptosis regulator)
- HSF4 (heat shock transcription factor 4)
- BAK1 (BCL2 antagonist/killer 1)
- ATG3 (autophagy related 3)
- ATF2 (activating transcription factor 2)
- GGCT (gamma-glutamylcyclotransferase)
- IFI27L2 (interferon alpha inducible protein 27 like 2)
- BOK (BCL2 family apoptosis regulator BOK)
- BAD (BCL2 associated agonist of cell death)
- A0A8I3MH97
- ACAA2 (acetyl-CoA acyltransferase 2)
- BCL2A1 (BCL2 related protein A1)
- DNM1L (dynamin 1 like)
- BLOC1S2 (biogenesis of lysosomal organelles complex 1 subunit 2)
- VPS35 (VPS35 retromer complex component)

GO term: apoptotic mitochondrial changes
The morphological and physiological alterations undergone by mitochondria during apoptosis.
Identifier: GO:0008637
Parent terms: is a mitochondrion organization; part of apoptotic process
Child terms with annotated genes: release of cytochrome c from mitochondria (18); mitochondrial fragmentation involved in apoptotic process (12); regulation of mitochondrial membrane permeability involved in apoptotic process (10)
